# familial hypercholesterolemia

Organism: Caenorhabditis elegans
Source: Alliance of Genome Resources disease annotations
Evidence codes: IEA electronic annotation

A familial hyperlipidemia characterized by very high levels of low-density lipoprotein (LDL) and early cardiovascular disease.

Associated genes (11):
- poml-2 (Arylesterase): implicated via orthology, IEA based on PON2 (Hsa)
- poml-4 (Arylesterase): implicated via orthology, IEA based on PON2 (Hsa)
- R11F4.1 (putative glycerol kinase): implicated via orthology, IEA based on Gk (Rno)
- gldi-2 (EGF-like domain-containing protein): implicated via orthology, IEA based on LDLR (Hsa), Ldlr (Mmu)
- mec-6 (Mechanosensory abnormality protein 6): implicated via orthology, IEA based on PON2 (Hsa)
- dsc-4 (Microsomal triglyceride transfer protein homolog): implicated via orthology, IEA based on MTTP (Hsa)
- srp-2 (Serpin domain-containing protein): marker via orthology, IEA based on SERPINE1 (Hsa)
- poml-3 (SMP-30/Gluconolactonase/LRE-like region domain-containing protein): implicated via orthology, IEA based on PON2 (Hsa)
- K03B8.6 (uncharacterized protein): marker via orthology, IEA based on MMP9 (Hsa)
- srp-8 (Serpin domain-containing protein): marker via orthology, IEA based on SERPINE1 (Hsa)
- poml-1 (PON (paraoxonase) and MEC-6 Like): implicated via orthology, IEA based on PON2 (Hsa)

Identifier: DOID:13810
Synonyms: APOA2-RELATED CONDITION; familial hyperbetalipoproteinaemia; familial hypercholesteremia; familial hypercholesterolemias; FH; FHC
Parent terms: is a Hypercholesterolemia; is a Hyperlipoproteinemia Type II
